# DNA damage response, signal transduction by p53 class mediator (GO:0030330)

Organism: Mus musculus
Source: miEAA, GO Annotations indirect mature

microRNAs (36):
- mmu-miR-10a-5p
- mmu-miR-10b-5p
- mmu-miR-1195
- mmu-miR-1199-5p
- mmu-miR-122-5p
- mmu-miR-132-3p
- mmu-miR-138-5p
- mmu-miR-149-5p
- mmu-miR-182-5p
- mmu-miR-19b-3p
- mmu-miR-212-3p
- mmu-miR-223-3p
- mmu-miR-297a-5p
- mmu-miR-298-5p
- mmu-miR-301b-3p
- mmu-miR-3082-5p
- mmu-miR-3089-5p
- mmu-miR-324-3p
- mmu-miR-339-5p
- mmu-miR-3475-3p
- mmu-miR-34a-3p
- mmu-miR-362-5p
- mmu-miR-363-5p
- mmu-miR-3961
- mmu-miR-425-5p
- mmu-miR-5114
- mmu-miR-5133
- mmu-miR-5135
- mmu-miR-546
- mmu-miR-665-3p
- mmu-miR-706
- mmu-miR-709
- mmu-miR-758-3p
- mmu-miR-804
- mmu-miR-876-5p
- mmu-miR-9-5p
